GO0072091 regulation of stem cell proliferation
Mus musculus, miEAA, miRWalk GO mature

microRNAs (1):
- mmu-miR-24-3p
